Organism: Homo sapiens
Source: CellMarker 2.0
Tissue: Hippocampus
Condition: normal

Marker genes (2):
- MBP (myelin basic protein): experiment (PMID 31942070)
- OLIG2 (oligodendrocyte transcription factor 2): experiment (PMID 33875655)

Cell type: Oligodendrocyte, Hippocampus
Cell Ontology: CL:0000128
Papers: Decoding the development of the human hippocampus. Nature 2020 (PMID 31942070) | Transcriptomic analysis to identify genes associated with selective hippocampal vulnerability in Alzheimer's disease. Nature communications 2021 (PMID 33875655)
